response to carbon dioxide (GO:0010037)
Rattus norvegicus, miEAA, GO Annotations indirect mature

microRNAs (6):
rno-let-7e-5p, rno-let-7f-5p, rno-miR-21-5p, rno-miR-218a-5p, rno-miR-292-5p, rno-miR-342-3p
